decreased bone trabecula number
Rattus norvegicus, Rat Genome Database, Mammalian Phenotype annotations

decreased number of intersecting plates and spicules in cancellous bone which form a meshwork of intercommunicating spaces filled with blood vessels and marrow; in mature bone, the trabeculae are aligned in parallel with the lines of major compressive or tensile force

Identifier: MP:0010869
Synonyms: reduced bone trabecula number
Parent terms: is a abnormal bone trabecula morphology

Genes whose perturbation gives this phenotype (1):
- Lrp5 (LDL receptor related protein 5): PMID:32833527
